Organism: Homo sapiens
Source: Human Protein Atlas

Genes (66):
- ACTA2 (actin alpha 2, smooth muscle)
- LYSET (lysosomal enzyme trafficking factor)
- TRAF5 (TNF receptor associated factor 5)
- TRIM3 (tripartite motif containing 3)
- PHYHIPL (phytanoyl-CoA 2-hydroxylase interacting protein like)
- GPC6 (glypican 6)
- SCUBE3 (signal peptide, CUB domain and EGF like domain containing 3)
- FAT1 (FAT atypical cadherin 1)
- IL17RD (interleukin 17 receptor D)
- ACTG2 (actin gamma 2, smooth muscle)
- DGKG (diacylglycerol kinase gamma)
- LRMDA (leucine rich melanocyte differentiation associated)
- CNN1 (calponin 1)
- CSRP1 (cysteine and glycine rich protein 1)
- KCNMB1 (potassium calcium-activated channel subfamily M regulatory beta subunit 1)
- PCP4 (Purkinje cell protein 4)
- BEGAIN (brain enriched guanylate kinase associated)
- MYL9 (myosin light chain 9)
- LMOD1 (leiomodin 1)
- ZNF704 (zinc finger protein 704)
- ATG16L1 (autophagy related 16 like 1)
- NPRL2 (NPR2 like, GATOR1 complex subunit)
- COL11A1 (collagen type XI alpha 1 chain)
- JPH2 (junctophilin 2)
- FHOD3 (formin homology 2 domain containing 3)
- VPS26B (VPS26 retromer complex component B)
- RGMB (repulsive guidance molecule BMP co-receptor b)
- ZNRF3 (zinc and ring finger 3)
- TCEAL6 (transcription elongation factor A like 6)
- HLCS (holocarboxylase synthetase)
- AS3MT (arsenite methyltransferase)
- ITPKB (inositol-trisphosphate 3-kinase B)
- KIAA1549 (KIAA1549)
- SHC4 (SHC adaptor protein 4)
- MEGF10 (multiple EGF like domains 10)
- ADCY5 (adenylate cyclase 5)
- PRICKLE2 (prickle planar cell polarity protein 2)
- NPAS4 (neuronal PAS domain protein 4)
- CDH4 (cadherin 4)
- PDZD4 (PDZ domain containing 4)
- IL17B (interleukin 17B)
- SYCP2 (synaptonemal complex protein 2)
- SIDT2 (SID1 transmembrane family member 2)
- CHDH (choline dehydrogenase)
- CHST10 (carbohydrate sulfotransferase 10)
- CDR2 (cerebellar degeneration related protein 2)
- MYH11 (myosin heavy chain 11)
- PPP1R14A (protein phosphatase 1 regulatory inhibitor subunit 14A)
- EEF2K (eukaryotic elongation factor 2 kinase)
- ADGRB1 (adhesion G protein-coupled receptor B1)
- DMXL2 (Dmx like 2)
- SMARCA1 (SNF2 related chromatin remodeling ATPase 1)
- RGS9 (regulator of G protein signaling 9)
- NOL4 (nucleolar protein 4)
- GNAZ (G protein subunit alpha z)
- SYNM (synemin)
- ENTPD2 (ectonucleoside triphosphate diphosphohydrolase 2)
- PTPRT (protein tyrosine phosphatase receptor type T)
- ME3 (malic enzyme 3)
- SBSPON (somatomedin B and thrombospondin type 1 domain containing)
- SDK2 (sidekick cell adhesion molecule 2)
- TCEAL5 (transcription elongation factor A like 5)
- MTURN (maturin, neural progenitor differentiation regulator homolog)
- MYLK (myosin light chain kinase)
- SORL1 (sortilin related receptor 1)
- LRP3 (LDL receptor related protein 3)

Gene class: Minor Salivary Gland - Smooth muscle cells (cell type enriched in tissue)
